# LIG1

Organism: Homo sapiens
Source: miEAA, miRTarBase mature

microRNAs (3):
hsa-miR-149-5p hsa-miR-615-3p hsa-miR-26b-5p
